Organism: Canis lupus familiaris
Source: Gene Ontology annotations
Aspect: biological process
Evidence codes: IEA electronic annotation; ISS sequence or structural similarity

Genes annotated directly (2):
- SLC2A4 (solute carrier family 2 member 4): involved in, ISS
- ZDHHC7 (zinc finger DHHC-type palmitoyltransferase 7): involved in, IEA

GO term: glucose import in response to insulin stimulus
The directed movement of the hexose monosaccharide glucose into a cell as a result of an insulin stimulus.
Identifier: GO:0044381
Synonyms: cellular glucose import in response to insulin stimulus
Parent terms: is a D-glucose import across plasma membrane; part of cellular response to insulin stimulus
